Bruck syndrome 1
Homo sapiens, Enrichr library Rare Diseases AutoRIF Gene Lists

Set type: genes associated with a disease
Resource: https://amp.pharm.mssm.edu/geneshot/

Genes (10):
PPIB, COL1A1, SERPINH1, COL1A2, PLOD2, CRTAP, SERPINF1, P3H1, FKBP10, BMP1
